Gcm1
Mus musculus, miEAA, miRTarBase mature

microRNAs (5):
- mmu-miR-1903
- mmu-miR-3059-5p
- mmu-miR-491-5p
- mmu-miR-5129-5p
- mmu-miR-669n
